KEGG_MEDICUS_REFERENCE_SLAMF_INTERACTIONS
Homo sapiens, MSigDB 2026.2.Hs, KEGG MEDICUS pathways

Pathway Definition from KEGG: SLAMF == SLAMF -> ((SH2D1A,SH2D1B)+(FYN,LCK)),(SHIP,DOK,RASGAP)). SLAMF interactions. Pathway ID: N01967. Pathway type: Reference. Pathway class: nt06546 IgSF CAM signaling.

Exact source: N01967

Members (16):
CD244, CD48, CD84, DOK1, DOK2, FYN, INPP5D, INPPL1, LCK, LY9, RASA1, SH2D1A, SH2D1B, SLAMF1, SLAMF6, SLAMF7
